Organism: Homo sapiens
Source: Enrichr library Pfam InterPro Domains
Set type: genes whose proteins contain a domain or belong to a family
Resource: ftp://ftp.ebi.ac.uk/pub/databases/interpro/

Genes (35):
- AGER (advanced glycosylation end-product specific receptor)
- ALCAM (activated leukocyte cell adhesion molecule)
- BCAM (basal cell adhesion molecule (Lutheran blood group))
- BTN1A1 (butyrophilin subfamily 1 member A1)
- BTN2A2 (butyrophilin subfamily 2 member A2)
- BTNL2 (butyrophilin like 2)
- CADM1 (cell adhesion molecule 1)
- CADM2 (cell adhesion molecule 2)
- CADM3 (cell adhesion molecule 3)
- CADM4 (cell adhesion molecule 4)
- CD200R1 (CD200 receptor 1)
- CD22 (CD22 molecule)
- CD274 (CD274 molecule)
- CD80 (CD80 molecule)
- CRTAM (cytotoxic and regulatory T cell molecule)
- IPR013162
- KIRREL1 (kirre like nephrin family adhesion molecule 1)
- KIRREL2 (kirre like nephrin family adhesion molecule 2)
- KIRREL3 (kirre like nephrin family adhesion molecule 3)
- MAG (myelin associated glycoprotein)
- MCAM (melanoma cell adhesion molecule)
- NECTIN1 (nectin cell adhesion molecule 1)
- NECTIN2 (nectin cell adhesion molecule 2)
- NECTIN3 (nectin cell adhesion molecule 3)
- NECTIN4 (nectin cell adhesion molecule 4)
- NPHS1 (NPHS1 adhesion molecule, nephrin)
- PDCD1LG2 (programmed cell death 1 ligand 2)
- PVR (PVR cell adhesion molecule)
- SIGLEC1 (sialic acid binding Ig like lectin 1)
- SIGLEC10 (sialic acid binding Ig like lectin 10)
- SIGLEC12 (sialic acid binding Ig like lectin 12)
- SIGLEC7 (sialic acid binding Ig like lectin 7)
- SIGLEC8 (sialic acid binding Ig like lectin 8)
- SIGLEC9 (sialic acid binding Ig like lectin 9)
- TMEM25 (transmembrane protein 25)

Gene set: CD80 C2-set
